Organism: Homo sapiens
Source: ChEA3 tissue library, urinary
Content: genes co-expressed with the factor in samples of this tissue

Co-expressed genes (300):
GPR183, TNFRSF1B, STX11, PIK3R5, GZMB, PRG2, KLRB1, CD5, PDE4B, CCR7, IKZF1, SELPLG, SRGN, SERPINB9, CLC, MCEMP1, BACH2, IL2RG, NFATC2, FCMR, CD83, TRBV5-1, CD53, C5AR1, SLA2,
P2RY8, TNFAIP3, SLA, LAPTM5, TRGV9, TRBV6-5, P2RY10, ALOX5AP, FGR, IL2RB, FCER1G, RUBCNL, IL7R, CDC42SE2, PTPRC, RUNX3, LCP2, PRF1, CYTIP, NFKB1, GNLY, CXCR4, WIPF1, CXorf65, TRBV25-1,
SELL, CMA1, TRBV6-1, PLD4, FERMT3, PLAUR, S1PR4, ACOD1, RASSF5, TRBV7-9, TRBC1, LGALS12, CST7, JAML, ICOS, IL1B, CCL3, TMEM71, CPA3, GPR171, TRBV20-1, OR5B21, LIPN, NKG7, ARHGAP9,
MXD1, THAP2, NR4A2, TRBV24-1, BTK, TMIGD2, IL10RA, UTS2, PHACTR1, AC092580.2, ATP5MFP6, AQP9, UBE2B, LILRB2, SDCBPP1, ADGRE3, TRAT1, GRAP2, TRGV10, TRAV12-3, NR4A3, ETS1, TRAV24, TRAV22, GAPT,
RGCC, IL2RA, GEM, CASKP1, ITGAX, MAP3K8, PILRA, TRBV29OR9-2, RP11-548N1.1, CTSG, HVCN1, OSM, RP4-742C19.12, IL24, TRGV7, IGHV3-29, IGHV6-1, RP11-34E5.4, CORO1A, PLEK, ITGAM, RP11-417N10.5, KIR2DL4, TRAV35, CTD-2370N5.3,
TIMP1, MEDAG, NFKBIA, RP11-247I13.6, ITGAL, RP11-155N3.4, RP3-522P13.2, RP11-413E1.2, CD247, TRBVB, RP11-558F24.2, TRAJ20, OR5A1, TRBV5-4, SNX20, LL22NC03-48A11.14, AC079199.2, RPL38P1, RP11-397E7.1, PGBD4P1, RP11-700E23.3, TRAV20, TRBV6-3, RCSD1, OR5B12,
TRAJ36, GLUD1P4, MTCO3P8, TRH, RP4-612B18.3, TRGV5P, RPL5P31, MYO1G, CTD-2017C7.3, MMP19, ZAP70, GYPC, ALG3P1, OR5AR1, GS1-69O6.1, RP11-603B13.1, CD300LF, NPBWR2, STAT4, RPS2P24, MMP8, HCK, RP11-132E11.4, RP11-388E23.4, RPS16P5,
RP11-116B19.2, TRBV6-2, BCL2A1, MBOAT4, PMP22, OGFOD1P1, LRRC10B, RP3-425C14.6, PYHIN5P, PGAM4P1, CCR3, SLAMF1, OR52P1, RP1-281H8.3, RP11-792A8.3, RP11-295P22.4, OR52P2P, PRSS33, OR7E115P, WAS, TRAJ50, IL10, MTCO3P24, OR2G3, RP11-62J1.3,
CCL3L3, RP11-627K11.3, HNRNPA1P29, RP11-44K6.5, CD300C, TRGVB, KDM6B, TRAV9-2, CD28, LPXN, FPR1, RP11-697H9.5, SMAP2, HAS1, MTND4LP11, CACNG1, BCL2L11, HBEGF, RP11-56H16.1, AC019206.1, YWHAQP6, RP4-738P11.4, CLEC17A, TRAJ49, TRBJ2-7,
RP11-571F15.2, RP11-465I4.3, SINHCAFP1, SUMO4, KRTAP8-1, OR4A8, SERTAD1, ZNF519P4, GPR84, CTD-3214H19.16, SATB1, STARP1, TENT5C, RP11-893G17.4, FYN, AOAH, AC006116.13, SH2D2A, RP11-640N20.5, RP11-176H8.3, DPEP3, CTSW, IL18RAP, LLNLR-271C9.1, CDKN1B,
RASAL3, ADGRG3, PNRC1, ADCYAP1, RP11-163O19.16, LIMD2, TRBV28, RP11-214K3.5, CTD-2262B20.1, KLF3P1, RNASE6, SH2D1A, LRRC8C, PIK3CG, DDI1, RP5-1174J21.2, AC103563.2, C3AR1, LCP1, RP11-3K24.3, IGHV3-76, TRAJ2, TNFSF8, RP11-390F4.2, NCR3,
AC024937.2, PITPNC1, RP11-286H14.1, GPR68, MTND4P1, IL16, NDUFB4P10, TRAV1-2, CSRNP1, KLF2P2, AC011742.3, SHLD2P2, RPL7P32, ACTN4P2, SELENOK, CD69, OR5BB1P, TRDJ3, TRDV2, PRKCB, SH3BGRL3, IRF4, TRAV4, PTPRCAP, FMNL1

Transcription factor: CREM (cAMP responsive element modulator)
